Sminthopsis bindi: curated Gene Ontology annotations
Source: UniProt-GOA
Evidence codes: ISS sequence or structural similarity

mitochondrial inner membrane (cellular component, GO:0005743)
- MT-CYB (Cytochrome b): located in, ISS
